HDLM2 (part 1 of 2)
Homo sapiens, Harmonizome dataset CCLE Cell Line Gene CNV Profiles

Set type: cell line
Association: gene-cell line associations by copy number variation of gene across cell lines
Measurement: copy number variation by microarray

High copy number (759):
MIR4673, SNAPC4, PMPCA, INPP5E, C9orf163, SEC16A, NACC2, CARD9, ENTR1, UBAC1, DNLZ, LHX3, TMEM250, SNORA17A, SNHG7, SNORA17B, LCN6, DIPK1B, LCN10, LOC100128593, CDHR2, RNF44, FAF2, ARL10, CLTB,
KIAA1191, HIGD2A, NOP16, LOC202181, B4GALT7, SIMC1, FOXD4, ZNG1A, DMRT3, DMRT2, DMRT1, DOCK8-AS1, GPRIN1, DBN1, GRK6, F12, PRR7-AS1, SLC34A1, PFN3, PRR7, TMED9, FAM193B, DDX41, PDLIM7, DOK3,
MIR4281, SNCB, RGS14, EIF4E1B, MXD3, PRELID1, RAB24, LMAN2, TSPAN17, TRIM52, FAM153A, CLK4, GMCL2, HNRNPAB, PHYKPL, PROP1, LOC728554, ZNF454, ZNF354A, AACSP1, ZNF354B, GRM6, ZFP2, ZNF354C, ZNF879,
RUFY1, HNRNPH1, MIR4674, VLDLR-AS1, KCNV2, AGPAT2, MIR126, EGFL7, VLDLR, PUM3, MIR1229, MGAT4B, LTC4S, SQSTM1, MRNIP, TBC1D9B, CANX, MAML1, COL23A1, ACBD4, ZNF254, HAVCR1P1, UIMC1, FGFR4, ZNF346,
HK3, NSD1, UNC5A, SMARCA2, NHP2, RMND5B, N4BP3, FAM153CP, GLIS3-AS1, PLPP6, SPATA6L, RFX3, ADAMTS2, GLIS3, MIR4638, TRIM41, SNORD96A, SNORD95, RACK1, ZFP62, MGAT1, LINC00847, HEIH, OR2Y1, GFPT2,
MAPK9, SCGB3A1, FLT4, MIR340, CNOT6, RASGEF1C, RNF130, CDC37L1, AK3, MIR101-2, RCL1, SPATA31J1, BTNL8, RPSA2, ZNF726, ZNF681, NMT1, CBY3, LRRC14B, CCDC127, PLEKHG4B, INSL6, INSL4, RLN1, RLN2,
MLANA, ERMP1, BRD10, PDCD1LG2, CD274, RIC1, DNAAF19, GFAP, C1QL1, KIF18B, GJC1, HIGD1B, EFTUD2, BTNL9, SLC1A1, DCAKD, BTNL3, ADAM11, DBF4B, JAK2, ZNF675, KANSL1-AS1, SDHA, PDCD6, KANSL1,
SLC9A3-OT1, AHRR, EXOC3-AS1, EXOC3, MIR4456, SLC9A3, SPPL2C, PLGRKT, MAPT-IT1, MAPT-AS1, QSOX2, DKFZP434A062, GPSM1, OR2V1, OR2V2, TRIM7, EYS, MEIOC, CCDC43, MIR4635, LOC100506688, NKD2, PLCD3, STH, TUBG1,
TUBG2, CCR10, PLEKHH3, MIR4522, WSB1, HNRNPUL2, HNRNPUL2-BSCL2, TRIM6, TRIM6-TRIM34, ARHGAP27, RETREG3, STX5, MIR4457, CLPTM1L, NXF1, WDR74, UGT2B17, POLR2G, TAF6L, TMEM223, TMEM179B, SLC12A7, CRHR1, MYL4, CDKN2A-AS1,
CNTNAP1, WNT3, RPRML, MIR5089, WNT9B, GOSR2, CDKN2B, TTC9C, CDKN2A, DMRTA1, MAP3K14, CEP72, BRD9, EFCAB13, LINC01239, CDKN2B-AS1, MTAP, CDC27, SLC6A19, EZH1, TEK, DOCK8, REXO6P, LOC644172, LINC02210,
ARF2P, CDKN1B, PLEKHM1, ITGB3, TPPP, MAPT, SLC6A18, PLEKHG6, TNFRSF1A, SCNN1A, CD9, LTBR, C9orf72, IFNK, ZNF705A, CLEC4A, POU5F1P3, IFFO1, GAPDH, NCAPD2, SCARNA10, MRPL51, VAMP1, EQTN, PLAA,
LRRC23, MIR613, GPR19, ELAVL2, NTF3, PTMS, LAG3, CD4, TERT, FOXJ2, C3AR1, NECAP1, IFT74, GNB3, P3H3, GPR162, TPI1, USP5, SPSB2, CDCA3, ERG, NANOGNB, NANOG, CLEC4C, ING4,
PIANP, ACRBP, NOP2, LPAR5, SCARNA11, CHD4, DSTNP2, MOB3B, APOLD1, LOC100506422, NDUFA9, DYRK4, AKAP3, C12orf57, ATN1, CD27-AS1, TAPBPL, CD27, MIR141, MIR200C, PTPN6, ENO2, PHB2, SCARNA12, C1RL,
C1RL-AS1, EMG1, RBP5, C1R, LPCAT3, C1S, DDX47, MIR614, LOC100506314, GPRC5D, HTR7P1, FAM234B, GSG1, CAAP1, COPS7A, PAK4, IFNL2, SYCN, NCCRP1, IFNL3, KCNA1, KCNA5, CD163, GDF3, APOBEC1,
DPPA3, ACSM4, CD163L1, CREBL2, RPL13P5, IFNE, MIR31, ZNF384, DDX12P, RAD51AP1, FERRY3, FGF6, KCNA6, GALNT8, GMFG, LRFN1, CLSTN3, PEX5, IFNL1, DUSP16, RPL13AP20, HEBP1, TUSC1, MINAR2, MLF2,
IFNA1, IFNA8, IFNA2, IFNA13, KLHL9, IFNA6, IFNA5, IFNA17, IFNA14, IFNA21, IFNA7, IFNA4, IFNW1, FAAP24, MIR31HG, IFNA22P, IFNB1, EMP1, CEP89, LINC01252, LOC642846, LINC00987, PZP2P, PZP, LINC01559,
FGF23, MIR4633, ISOC1, GPRC5A, ADAMTS19, MIR4460, IFNA16, ANO2, GPATCH1, RHPN2, ZBTB3, PRB3, HACD4, PEPD, CEBPG, CEBPA-DT, CLEC6A, PHC1, M6PR, RIMKLB, KLRG1, A2M-AS1, A2M, LINC00612, VWF,
CEBPA, LRP6, SLC27A6, SLC7A10, LRP3, TIGAR, IFNA10, CHSY3, SLC7A9, CLEC4E, CLEC4D, MFAP5, AICDA, A2ML1, SNCAIP-AS3, WDR88, LOH12CR2, MANSC1, PRRC1, PRB4, PHAX, SPMIP10, MIR3152, CTXN3, PPIC,
PRDM6, LOC100505841, SNCAIP, SNX24, FOCAD, ZNF474, PARP11, BCL2L14, LOC100507424, RHNO1, FOXM1, PRR16, SRFBP1, FTMT, RPS6, ACER2, RRAGA, SCARNA8, PLIN2, MEGF10, HAUS6, FAM66C, LOC574538, SLC6A12, GRIN2B,
CLEC1B, CD69, LOC374443, CLEC2A, CLEC2B, KLRB1, CLEC12A, CLEC12B, KLRF2, KLRF1, CLECL1, CLEC2D, GRAMD2B, MARCHF3, C5orf63, LMNB1, ALDH7A1, CEP120, SNX2, LOX, ADAMTSL1, MIR4474, MIR491, MLLT3, MIR4473,
LOC283440, ITFG2, NRIP2, FKBP4, CSNK1G3, FBN2, TSPAN9, SLC24A2, PRMT8, CRACR2A, DENND4C, CACNA1C-IT3, TAS2R31, MAGOHB, KLRA1P, PRR4, PRH1, TAS2R9, TAS2R10, TAS2R19, OLR1, CLEC7A, CLEC9A, CLEC1A, TAS2R50,
TAS2R20, TAS2R13, PRH2, TAS2R14, CACNA1C-AS1, GABARAPL1, TULP3, ATF7IP, SLC12A2, CACNA1C-AS4, TAS2R8, TAS2R7, SH3GL2, SLC12A2-DT, TMEM52B, DCP1B, LINC00940, MIR3649, WNT5B, KLRD1, KLRC4, LINC00942, FBXL14, KLRC1, ZNF608,
WBP11, H4C16, H2AJ, B4GALNT3, GUCY2C, PLBD1, YBX3, MGST1, ETV6, CNTLN, MIR585, LINC01366, MIR3912, MIR378E, C5orf58, FOXI1, LRTM2, NPM1, GABRP, LCP2, SMCO3, ART4, C12orf60, RERG, STRAP,
BORCS5, ADIPOR2, EFCAB9, UBTD2, SH3PXD2B, KCNMB1, SPDL1, TLX3, LMO3, FGF18, CCDC77, ERP27, ARHGDIB, PDE6H, MGP, KDM5A, EPS8, PTPRO, CDC42EP3, LOC100268168, RPL26L1, MIR218-2, ERGIC1, SNORA74B, RAD52,
ATP6V0E1, CREBRF, BNIP1, EPHA3, STC2, NKX2-5, CACNA2D4, TAS2R30, LOC285593, SKP1P2, RANBP17, UHRF2, IL33, CYP1B1, BNC2, NINJ2, ATL2, RARS1, FBLL1, MIR103B1, MIR103A1, PANK3, WWC1, RERGL, DUSP1,
NEURL1B, BOD1, TPD52L3, DERA, CYP1B1-AS1, LHCGR, TAS2R42, NOTCH1, RANBP6, MIR4665, FBXO11, KLRK1, KLRC4-KLRK1, HNRNPLL, KCNIP1, GTF2A1L, CEBPZOS, SULT6B1, CEBPZ, EIF2AK2, FOXN2, PPP1R21, PRKD3, NDUFAF7, QPCT,
SLC2A3, STON1, LINC01121, FLJ16171, RMDN2, MIR3974, FBXW11, CALM2, GEMIN6, LOC375196, MORN2, ARHGEF33, DHX57, SOS1, LRPPRC, MSH6, LINC01118, MCFD2, TTC7A, CDKL4, MIR548AD, SLC2A14, LINC01119, NSG2, C5orf47,
CPEB4, ERC1, STON1-GTF2A1L, GLDC, WNK1, HRH2, TENM2, DRD1, SFXN1, STPG4, KCNK12, MIR559, EPCAM, FSHR, KCNG3, MIR4634, MSX2, LOC728819, ABCG5, DYNC2LI1, SIX3, PLEKHH2, SIX2, PREPL, PPM1B,
LOC388942, KDM4C, SLC3A1, MAP4K3, VRK2, CPLX2, SLC8A1, TMEM178A, LINC02898, ABCG8, MTA3, LOC728730, MIR216A, MIR217, EFEMP1, INSYN2B, CORO6, CAMKMT, FANCL, OXER1, SRBD1, TMEM247, ATP6V1E2, CRIPT, RHOQ,
PIGF, MSH2, HAAO, LINC01122, STYK1, BCL11A, REL-DT, REL, PAPOLG, THUMPD2, ERLEC1, CHAC2, GIT1, TP53I13, ABHD15, ANKRD13B, CCDC85A, MIR216B, MIR3682, PSME4, GPR75, EPAS1, COX7A2L, MIR4432, PPP4R3B,
CFAP36, SOCS5, TEAD4, RPS27A, MTIF2, PRORSD1P, PKDCC, GPR75-ASB3, ASB3

Low copy number (2377):
SPMIP4, GADD45B, DENND1C, THOP1, PREX1, ZNF57, LOC100507217, GNG7, CDH8, CETP, SLC25A23, DNAH11, TNFSF9, SLC39A11, CHD2, SGTA, ZNF556, ZNF554, ZNF555, SLC39A3, DIRAS1, MIR3175, TUBB4A, SLC25A41, CRB3,
PPARGC1A, KALRN, SEPTIN9, MIR4756, CD70, RGMA, ZNF77, PLG, NFS1, ROMO1, RBM39, C20orf173, NORAD, SCAND1, SACK1C, GDF5, CEP250, RSPO4, UQCC1, MAPRE1, COMMD7, BPIFB1, BPIFA1, BPIFA4P, BPIFA2,
BPIFB2, BPIFB6, BPIFB3, ZNF217, SUMO1P1, DUSP15, DEFB115, DEFB119, DEFB122, DEFB123, DEFB121, DEFB116, LINC00028, REM1, DEFB124, MCTS2, HM13-AS1, FOXS1, ID1, MIR3193, MYLK2, COX4I2, HM13, TPX2, BCL2L1,
MIR4740, MIR3186, TMEM105, LINC00482, FAAP100, CHMP6, BAIAP2-DT, EIF4A3, CBX4, CCDC40, LOC100294362, TSPAN10, PDE6G, OXLD1, CCDC137, NPLOC4, GAA, EIF6, MMP24, NELFCD, GNAS, MIR296, MIR298, GNAS-AS1, LOC100506384,
PPP1R3D, FAM217B, SYCP2, ASB9P1, FER, MC3R, CIMIP1, PPP4R1L, EDN3, ZNF831, SLC4A5, CTSZ, ATP5F1E, BAHCC1, SPAG4, CPNE1, RBM12, ERGIC3, XKR7, CCM2L, HCK, NPEPL1, STX16-NPEPL1, STX16, PHF20,
RAB22A, C20orf203, BPIFA3, NUP210P1, TXNRD3, CHST13, UROC1, RAN, NAT9, MIR3615, NHERF1, CD300LF, OTOP2, USH1G, GRIN2C, CDR2L, HID1, FDXR, CDK5RAP1, SNTA1, MIR636, JMJD6, METTL23, SRSF2, ST6GALNAC1,
ST6GALNAC2, TTLL9, PDRG1, RHBDF2, SNORD1A, SNORD1B, SNORD1C, SNHG16, BCAS1, SNORD104, SNORA50C, CACNG5, CACNG1, APOH, SLC25A19, NT5C, ARMC7, GGA3, MRPS7, LOC100287042, MIF4GD, SUMO2, NUP85, KCTD2, SLC16A5,
ATP5PD, MRPL58, KPNA2, C17orf58, NOL11, SNORA38B, PFDN4, ZNF341, CHMP4B, PXMP4, CBX8, NDUFAF8, TEPSIN, CARD14, MIR4739, ENPP7, SGSH, DEFB118, PLAGL2, TSPYL3, POFUT1, TM9SF4, ZBP1, ENDOV, MIR4730,
FSCN2, ACTG1, ARL16, PROCR, MTRNR2L3, SPO11, RBM38, TFAP2C, OPRL1, LIME1, SLC2A4RG, STMN3, ZGPAT, TNFRSF6B, TPD52L2, ABHD16B, MIR647, MIR1914, PRPF6, HELZ2, UCKL1, ZNF512B, SAMD10, UCKL1-AS1, MIR941-3,
MIR941-2, MIR941-1, MIR941-4, PPDPF, FNDC11, PTK6, SRMS, NPBWR2, SOX18, C20orf204, RGS19, TCEA2, LKAAEAR1, LOC100131496, NCOA3, MIMS2, GCNT7, RTF2, FAM209B, FAM209A, AURKA, CASS4, CSTF1, MIR338, MIR1250,
MIR657, MIR3065, PSMA7, OGFR, SLCO4A1-AS1, MRGBP, SLCO4A1, COL9A3, DPH3P1, TCFL5, MIR133A2, HRH3, MIR1257, MIR4533, MIR4758, MIR646HG, RBBP8NL, RPS21, ADRM1, CABLES2, CDH26, LAMA5, TRIP13, DENND3, KIF3B,
ASXL1, LOC149950, TSEN54, CASKIN2, TMEM94, MIR3678, LLGL2, DNMT3B, SPATA2, TRERNA1, PEDS1-UBE2V1, PEDS1, UBE2V1, DPM1, KCNG1, MOCS3, CEBPB, MIR645, APCDD1L, SNORD12C, SNORD12B, ZFAS1, SNORD12, BCAS4, RIPOR3,
PARD6B, TUBB1, SLMO2-ATP5E, PRELID3B, AAR2, EPB41L1, ARFGEF2, CNBD2, ZNFX1, PLEKHM1P1, ARHGAP27P1, MIR5047, DDX5, MIR3064, POLG2, PECAM1, GNA13, AMZ2P1, MILR1, LRRC37A3, KLF15, FBF1, RNF114, TYW1, LINC00494,
C3orf22, PMEPA1, MIR4532, LINC01257, ZXDC, CFAP100, CD300LB, MIR548O2, STX2, ICAM2, PRR29, GH1, SMARCD2, LOC729683, MAP3K3, LIMD2, STRADA, FTSJ3, PSMC5, TCAM1P, TACO1, DCAF7, ACE, KCNH6, TRIM47,
TRIM65, MRPL38, FAM86JP, MLLT10P1, OTOP3, CD300LD-AS1, CD300LD, RAB37, SLC38A12, FADS6, CEP95, C20orf144, NECAB3, E2F1, ACTL10, CTCFL, SPHK1, AANAT, PRPSAP1, UBALD2, FOXJ1, EVPL, ZACN, RNF157-AS1, CDK3,
GALR2, SALL4, RTEL1-TNFRSF6B, RTEL1, PRCD, CYGB, FRG1BP, MRC2, DNAI2, GPR142, BTBD17, GPRC5C, CD300A, CSHL1, MIR3194, MIR634, AHCY, PIGU, DYNLRB1, MIR644A, TRPC4AP, MYH7B, NCOA6, MIR499A, MIR499B,
EDEM2, GSS, MAP1LC3A, TP53INP2, ASIP, ACSS2, HMGB3P1, RALY, MIR4755, EIF2S2, SUN5, BPIFB4, CACNG4, PSMD12, JPT1, PRKAR1A, MIR635, BPTF, WIPI1, CBLN4, CBX2, MIR3616, ZMYND8, CEP131, ENGASE,
SLC26A11, ZFP64, OSER1-DT, OSER1, FITM2, GDAP1L1, R3HDML, KCNK15, RIMS4, CCN5, MIR3646, LINC01260, TTPAL, PKIG, SERINC3, SLC35H1, CDH22, ZNF334, ZNF663P, OCSTAMP, ELMO2, MKRN7P, SLC12A5, NCOA5, SLC2A10,
TP53RK, CD40, MIR3976HG, PPP2R2C, WFDC12, WFDC5, KCNS1, YWHAB, STK4, WFDC9, WFDC10A, WFDC11, PI3, SLPI, SEMG2, WFDC6, SPINT3, EPPIN, EPPIN-WFDC6, RBPJL, SYS1, SDC4, TP53TG5, WFDC10B, WFDC13,
UBE2C, PLTP, CTSA, PCIF1, TNNC2, MMP9, SNX21, RNF213, NPTX1, RAE1, PPP1R27, GCGR, P4HB, MCRIP1, SLC25A10, MRPL12, HGS, LOC100130238, SNORA49, EP400P1, DDX51, GALNT9, NOC4L, PCK1, ARFRP1,
NKAIN4, CHRNA4, BIRC7, MIR3196, YTHDF1, EEF1A2, MIR124-3, MAFG, ALYREF, SIRT7, FLJ16779, ARHGDIA, PYCR1, MAFG-AS1, COL20A1, MIR4326, ARFGAP1, PCYT2, NPB, ANAPC11, MYADML2, LINC00029, LINC01056, NOTUM, LSM14B,
GID8, BHLHE23, SLC17A9, MTG2, ALDH1L1-AS1, ERLN, SMIM5, RECQL5, UNC13D, H3-3B, WFDC3, DNTTIP1, SLC9A8, ADNP, VAPB, DOK5, KCNB1, B4GALT5, GLP1R, DDX27, CSE1L, RGS9, SLC13A3, RAB5IF, DSN1,
SLA2, TGIF2-RAB5IF, TGIF2, MYL9, ACOX1, TEN1, PLXNA1, CD79B, SCN4A, CCDC47, CYB561, CES1, ROPN1B, ALG1L1P, MARCHF10, CBFA2T2, OR4F4, SMURF2, ZNF84, ZNF140, UBE2O, MXRA7, RNF157, TEN1-CDK3, MATN4,
MARCHF11, LINC02875, NACA2, TBX4, TBX2, ABCA10, ABCA8, ABCA9, MIR4524B, MIR4524A, ABCA6, HEATR6, MIR4737, RPL38, MGC16275, OSBPL2, KIF19, MUC13, ITCH, TLK2, EFCAB3, METTL2A, TBC1D3P2, HELZ, AMZ2,
LOC440461, JPH2, DNAJC5, LINC00674, APPBP2, CHCT1, PVALEF, WFDC2, PIGT, CARF, WDR12, BMP7, SFSWAP, MMP17, ZSWIM3, ACOT8, STK4-DT, PABPC1L, SEMG1, ZSWIM1, SPATA25, NEURL2, ZNF335, LINC00659, LRCOL1,
MIR4325, PUS1, KCNQ2, EP400, ASPSCR1, STRA13, DIDO1, MIR1-1, CRMA, LOC63930, LGALS3BP, TIMP2, CANT1, SYNGR2, USP36, CEP295NL, TK1, AFMID, IL40, C1QTNF1-AS1, C1QTNF1, SOCS3, BIRC5, TMEM235, FLJ45079,
TMC6, TMC8, TNRC6C, SLC41A3, ALDH1L1-AS2, GRB2, SAP30BP, WBP2, MIR4738, UNK, SNHG20, SCARNA16, AXIN2, CHCHD6, INTS2, PTPN1, TOMM34, NDRG3, APC, STAU1, CCDC14, ROPN1, MIR5002, RMI2, ERN1,
FZD10, FZD10-AS1, SAMHD1, APCDD1L-DT, EXOC7, SRP68, P2RX2, ZNF10, TTI1, LOC100287792, ABCA5, QRICH2, LOC653653, USP32, WFDC21P, SCARNA20, CA4, PIWIL1, RPS6KB1, RNFT1, OSBPL11, ZNF148, HEG1, SNX4, MIR5092,
MED13, PCMTD2, FER1L4, HOMER3, DDX49, CYP24A1, COPE, UMPS, ICA1L, MTCL2, PTGIS, HNF4A, SLC38A10, FBRSL1, GBP3, ULK1, SULF2, DCXR, GPS1, DUS1L, RAC3, LRRC45, SS18L1, MIR1-1HG, GATA5,
LOC100288814, ZNF26, NOL4L, LOC100507351, ALDH1L1, GALK1, LOC400620, VCF1, CPSF4L, SSTR2, COG1, TEX19, UTS2R, CD7, LOC100129550, SLC49A4, HSPBAP1, MYLK-AS1, CD300E, MAP2K6, MIR4316, LOC100190940, TLDC2, TANC2, DDX42,
CD28, TRAK2, CASP8, TSHZ2, KCNJ2-AS1, SOX9, LOC644669, ADA, MFSD11, VSTM2L, BPI, RPRD1B, TGM2, LINC00489, MROH8, ADIG, RALGAPB, SNORA71C, SNORA71B, SNORA71A, SNORA71E, SNORA60, SNHG17, SNHG11, SNORA71D,
KIAA1755, LINC00488, LINC01205, C3orf85, DPPA2, DPPA4, SACK1D, DHX35, SNORD11, NOP58, SNORD70, SNORD11B, TUBD1, TBC1D3P1-DHX40P1, TMEM237, CDK15, STRADB, TTYH2, IL21R-AS1, COMP, TM2D3, UBA52, REX1BD, TMEM59L, FKBP8
